Organism: Drosophila melanogaster
Source: Gene Ontology annotations
Aspect: biological process
Evidence codes: IMP mutant phenotype

Genes annotated directly (1):
- faf (fat facets): involved in, IMP PMID:1295747

GO term: nuclear cortical migration
The symmetric outward movement of the syncytial nuclei from their positions in the ellipsoid toward the periphery of the embryo, during mitotic cycles 8 and 9. This movement results in the placement of nuclei in a uniform monolayer at the cortex of the developing embryo.
Identifier: GO:0035192
Parent terms: is a syncytial nuclear migration
